Disease: X-linked deafness 5
Species: Homo sapiens
Database: Alliance of Genome Resources disease annotations
Description: A neuropathy characterized by childhood onset of auditory neuropathy and later onset of distal sensory impairment due to diffuse peripheral neuropathy that has material basis in hemizygous or homozygous mutation in the AIFM1 gene on chromosome Xq26.1.
Identifier: DOID:0111741
Synonyms: AUNX1; DFNX5; X-linked auditory neuropathy 1 with peripheral sensory neuropathy; X-linked auditory neuropathy with peripheral sensory neuropathy type 1; X-linked deafness 5 with peripheral neuropathy; X-linked HSAN with deafness
Parent terms: is a X-linked nonsyndromic deafness; is a X-linked recessive disease; is a vestibulocochlear nerve disease; is a Auditory Neuropathy
Evidence codes: IAGP association of genotype and phenotype

Associated genes (1):
- AIFM1 (apoptosis inducing factor mitochondria associated 1): implicated, IAGP
